# AZI2

Organism: Homo sapiens
Source: miEAA, NPInter mature

microRNAs (62):
hsa-miR-125b-2-3p hsa-miR-1301-3p hsa-miR-1305 hsa-miR-130a-3p hsa-miR-16-2-3p hsa-miR-181a-3p hsa-miR-195-3p hsa-miR-205-3p hsa-miR-20b-3p hsa-miR-23a-3p hsa-miR-23b-3p hsa-miR-23c hsa-miR-302a-3p hsa-miR-302b-3p hsa-miR-302c-3p hsa-miR-3140-3p hsa-miR-3145-3p hsa-miR-32-3p hsa-miR-329-3p hsa-miR-335-3p hsa-miR-338-3p hsa-miR-340-3p hsa-miR-362-3p hsa-miR-373-3p hsa-miR-376c-3p
hsa-miR-377-3p hsa-miR-379-3p hsa-miR-411-3p hsa-miR-421 hsa-miR-4280 hsa-miR-4282 hsa-miR-4305 hsa-miR-4307 hsa-miR-4317 hsa-miR-485-3p hsa-miR-491-3p hsa-miR-494-3p hsa-miR-497-3p hsa-miR-501-3p hsa-miR-515-3p hsa-miR-516b-3p hsa-miR-518d-3p hsa-miR-518e-3p hsa-miR-518f-3p hsa-miR-519a-3p hsa-miR-519b-3p hsa-miR-519c-3p hsa-miR-519e-3p hsa-miR-520c-3p hsa-miR-520d-3p
hsa-miR-522-3p hsa-miR-523-3p hsa-miR-526a-5p hsa-miR-548g-3p hsa-miR-590-3p hsa-miR-603 hsa-miR-626 hsa-miR-627-5p hsa-miR-641 hsa-miR-664a-3p hsa-miR-6884-5p hsa-miR-889-3p
